microRNA set: GO0030898 actin dependent atpase activity
Species: Homo sapiens
Database: miEAA, miRWalk GO mature

microRNAs (24):
- hsa-miR-106b-3p
- hsa-miR-106b-5p
- hsa-miR-124-3p
- hsa-miR-1296-5p
- hsa-miR-149-5p
- hsa-miR-155-5p
- hsa-miR-183-5p
- hsa-miR-1910-5p
- hsa-miR-193b-3p
- hsa-miR-197-3p
- hsa-miR-23a-3p
- hsa-miR-26a-5p
- hsa-miR-30a-5p
- hsa-miR-31-5p
- hsa-miR-320a-3p
- hsa-miR-324-3p
- hsa-miR-331-3p
- hsa-miR-484
- hsa-miR-505-3p
- hsa-miR-615-3p
- hsa-miR-877-3p
- hsa-miR-9-5p
- hsa-miR-92a-3p
- hsa-miR-92b-3p
